ATIC (Homo sapiens): relations recorded in curated interaction databases

ATIC interacts with ACOT13 (BioGRID) [PMID 26344197]; ACTR2 (BioGRID) [PMID 35271311]; ADSL (BioGRID) [PMID 26344197]; AGR2 (BioGRID) [PMID 30575818]; AHCY (BioGRID) [PMID 22863883]; ALDH16A1 (BioGRID) [PMID 26344197]; ARHGAP24 (BioGRID) [PMID 36168627]; ARL3 (BioGRID) [PMID 35271311]; ARMT1 (BioGRID) [PMID 26344197]; ASB6 (BioGRID) [PMID 22863883]; ASXL2 (BioGRID) [PMID 33995658]; AURKA (BioGRID) [PMID 32989298]; BAG1 (BioGRID) [PMID 34428256]; BAP1 (BioGRID) [PMID 35446349]; BCAT1 (BioGRID) [PMID 31536960]; BIRC3 (BioGRID) [PMID 30948266]; BRD4 (BioGRID) [PMID 32416067]; CAPN2 (BioGRID) [PMID 22863883]; CAPNS1 (BioGRID) [PMID 31536960]; CAV1 (IntAct/BioGRID) [PMID 31980649]; CCNF (BioGRID) [PMID 33729478]; CDH1 (BioGRID) [PMID 25468996]; CDK2 (IntAct/BioGRID) [PMID 17353931, 21319273]; CFTR (IntAct) [PMID 36012204]; CIT (BioGRID) [PMID 31586073].
ATIC interacts with CLEC4D (BioGRID) [PMID 34709727]; CLEC4E (BioGRID) [PMID 34709727]; CLNS1A (BioGRID) [PMID 22939629]; CMBL (IntAct/BioGRID) [PMID 17353931]; CRK (BioGRID) [PMID 22939629]; CST1 (BioGRID) [PMID 36369321]; CTBP1 (BioGRID) [PMID 26344197]; CTH (BioGRID) [PMID 22863883]; CTNNB1 (BioGRID) [PMID 27684187]; CTSL (BioGRID) [PMID 34709727]; CUL7 (BioGRID) [PMID 24711643]; DERA (BioGRID) [PMID 26344197]; DIABLO (BioGRID) [PMID 31536960]; DNM1L (BioGRID) [PMID 26344197]; ECH1 (BioGRID) [PMID 31536960]; EEF2 (BioGRID) [PMID 26344197]; EGFR (IntAct/BioGRID) [PMID 20029029, 31980649]; ELAC2 (BioGRID) [PMID 26344197]; ELF3 (IntAct/BioGRID) [PMID 17353931]; EMC2 (BioGRID) [PMID 27342126]; EZH2 (BioGRID) [PMID 36517590]; FBXO43 (BioGRID) [PMID 34645483]; FH (BioGRID) [PMID 22863883, 31536960]; GART (BioGRID) [PMID 26344197]; GLO1 (BioGRID) [PMID 26344197].
ATIC interacts with GMDS (BioGRID) [PMID 22863883]; GNPDA1 (BioGRID) [PMID 35831314]; GSK3A (BioGRID) [PMID 36736316]; GSK3B (BioGRID) [PMID 36736316]; HAPSTR1 (BioGRID) [PMID 35776542]; HDAC6 (BioGRID) [PMID 35676659]; HNRNPDL (IntAct/BioGRID) [PMID 17353931]; HSPA8 (BioGRID) [PMID 32687490]; HSPB1 (BioGRID) [PMID 26344197]; IFI16 (IntAct/BioGRID) [PMID 25665578]; IFITM1 (BioGRID) [PMID 34709727]; IFITM3 (BioGRID) [PMID 34709727]; IKBKE (IntAct/BioGRID) [PMID 17353931]; INSR (BioGRID) [PMID 25687571]; IPO5 (BioGRID) [PMID 22863883]; ISG15 (BioGRID) [PMID 16009940]; ISOC1 (BioGRID) [PMID 22863883]; JAK1 (BioGRID) [PMID 17353931]; KAT6A (BioGRID) [PMID 33995658]; KBTBD4 (BioGRID) [PMID 33417871]; KCNAB1 (BioGRID) [PMID 26344197]; KCNAB2 (BioGRID) [PMID 26344197]; LDHA (BioGRID) [PMID 31536960]; LINC01554 (BioGRID) [PMID 30809309]; LMBR1L (BioGRID) [PMID 31073040].
ATIC interacts with MAP3K7 (IntAct/BioGRID) [PMID 32707033]; MAPT (IntAct) [PMID 35063084]; MCTS1 (BioGRID) [PMID 22863883]; ME2 (IntAct) [PMID 17353931]; MSN (BioGRID) [PMID 22863883]; MTNR1A (IntAct/BioGRID) [PMID 26514267]; MYC (BioGRID) [PMID 29467282]; MYLK (IntAct/BioGRID) [PMID 32707033]; MYO10 (BioGRID) [PMID 36861887]; MYO1E (BioGRID) [PMID 22863883]; NAA40 (BioGRID) [PMID 33916271]; NAE1 (BioGRID) [PMID 22863883]; NDN (IntAct/BioGRID) [PMID 32529326]; NDUFAF1 (IntAct/BioGRID) [PMID 17353931]; NFE2L2 (IntAct) [PMID 34591642]; NME2 (IntAct/BioGRID) [PMID 17353931]; NSFL1C (BioGRID) [PMID 22863883]; NTRK1 (BioGRID) [PMID 25921289]; OGFOD1 (BioGRID) [PMID 22863883]; OGT (BioGRID) [PMID 32994395]; OTUB1 (IntAct) [PMID 26752685]; OXCT1 (BioGRID) [PMID 22939629]; PAFAH1B1 (BioGRID) [PMID 22863883]; PAICS (BioGRID) [PMID 26344197]; PAPSS1 (BioGRID) [PMID 22863883].
ATIC interacts with PGM1 (BioGRID) [PMID 26344197]; PINK1 (BioGRID) [PMID 31300519]; PLIN3 (BioGRID) [PMID 26344197]; PLPBP (BioGRID) [PMID 22863883]; PRC1 (BioGRID) [PMID 31586073]; PRKCE (IntAct/BioGRID) [PMID 31980649]; PRKN (BioGRID) [PMID 35256949, 35509820]; PRNP (BioGRID) [PMID 21301993]; PSTPIP1 (IntAct/BioGRID) [PMID 17353931]; PTMA (BioGRID) [PMID 22863883]; PYHIN1 (IntAct/BioGRID) [PMID 25665578]; RADIL (IntAct/BioGRID) [PMID 17353931]; RBBP6 (BioGRID) [PMID 22939629]; RBM11 (IntAct) [PMID 35914814]; RIGI (BioGRID) [PMID 32513696]; RNF123 (BioGRID) [PMID 29676528]; RTN4 (BioGRID) [PMID 26344197]; SAR1B (BioGRID) [PMID 35271311]; SDSL (BioGRID) [PMID 35831314]; SERPINB5 (BioGRID) [PMID 16049007]; SH3GL3 (IntAct/BioGRID) [PMID 31980649]; SHMT1 (BioGRID) [PMID 26344197]; SHOC2 (IntAct/BioGRID) [PMID 31980649]; SIRT7 (BioGRID) [PMID 22586326]; SNRPA (IntAct/BioGRID) [PMID 17353931].
ATIC interacts with SPR (BioGRID) [PMID 26344197]; STK26 (BioGRID) [PMID 22863883]; STOM (IntAct/BioGRID) [PMID 17353931]; SUMO2 (BioGRID) [PMID 22939629]; TARDBP (BioGRID) [PMID 22939629]; TATDN1 (BioGRID) [PMID 22863883]; TENT5C (BioGRID) [PMID 32963011]; TEX101 (IntAct/BioGRID) [PMID 30097533]; TP53 (IntAct/BioGRID) [PMID 34591612]; TRAF6 (IntAct) [PMID 17353931]; TRIM67 (BioGRID) [PMID 36215168]; TRNT1 (BioGRID) [PMID 26344197]; TXN (BioGRID) [PMID 22939629]; TYMS (BioGRID) [PMID 22939629]; U2AF2 (BioGRID) [PMID 26641092]; UBA1 (BioGRID) [PMID 22863883]; UBE2M (BioGRID) [PMID 28581483]; VHL (IntAct) [PMID 17353931]; YWHAE (BioGRID) [PMID 22863883, 26344197, 31536960]; YWHAG (BioGRID) [PMID 31536960]; ZDHHC5 (IntAct) [PMID 31402609]; ZRANB1 (BioGRID) [PMID 35944360].